CASP8AP2 (caspase 8 associated protein 2)
Homo sapiens, TransmiR v3, ChIP-seq

Level 1: binding at a predicted promoter (2):
hsa-mir-12136 hsa-mir-663a

Level 2: binding at a promoter supported by high-throughput data (3):
hsa-mir-4461, hsa-mir-4485, hsa-mir-6723
